# congenital fibrosis of the extraocular muscles

Organism: Rattus norvegicus
Source: Rat Genome Database disease ontology annotations
Evidence codes: ISO sequence orthology; ISS sequence or structural similarity

An ocular motility disease that is characterized by the inability to move the eyes in certain directions, droopy eyelids and eyes that are fixed in an abnormal position.

Genes annotated directly (10):
- Wnt8a (Wnt family member 8A): ISO from ClinVar PMID:25741868
- Tuba1b (tubulin, alpha 1B): ISO from ClinVar PMID:25741868
- Kif21a (kinesin family member 21A): ISO from ClinVar PMID:25741868; ISS from MouseDO
- Fgf21 (fibroblast growth factor 21): ISO from ClinVar PMID:25741868
- Tubb3 (tubulin, beta 3 class III): ISO from ClinVar PMID:20074521; ISS from MouseDO
- Tuba1a (tubulin, alpha 1A): ISO from ClinVar PMID:20466733
- Ctnna1 (catenin alpha 1): ISO from ClinVar PMID:25741868
- Tubb5 (tubulin, beta 5 class I): ISO from ClinVar PMID:25741868
- Nes (nestin): ISO from ClinVar PMID:25741868
- Myh10 (myosin heavy chain 10): ISO from ClinVar PMID:25741868

Further genes annotated to more specific terms (3):
Ackr3, Col25a1, Phox2a

Identifier: DOID:0080143
Synonyms: CFEOM; congenital external ophthalmoplegia; congenital fibrosis of extraocular muscles; congenital fibrosis syndrome; congenital ophthalmoplegia; general fibrosis syndrome
Parent terms: is a physical disorder; is a ocular motility disease; is a ophthalmoplegia; is a Fibrosis
Child terms with annotated genes: congenital fibrosis of the extraocular muscles 1 (1); congenital fibrosis of the extraocular muscles 2 (1); congenital fibrosis of the extraocular muscles 3A (2); congenital fibrosis of the extraocular muscles 5 (1); OCULOMOTOR-ABDUCENS SYNKINESIS (1)
